# ERAP1

Organism: Homo sapiens
Source: Harmonizome dataset Pathway Commons Protein-Protein Interactions
Set type: interacting protein
Association: protein-protein associations from low-throughput or high-throughput protein-protein interaction data
Measurement: association by data aggregation

endoplasmic reticulum aminopeptidase 1. The protein encoded by this gene is an aminopeptidase involved in trimming HLA class I-binding precursors so that they can be presented on MHC class I molecules. The encoded protein acts as a monomer or as a heterodimer with ERAP2. This protein may also be involved in blood pressure regulation by inactivation of angiotensin II. Three transcript variants encoding two different isoforms have been found for this gene.[provided by RefSeq, Oct 2010] (NCBI Entrez Gene Database, 51752)

Genes (202):
TPD52L2, DTYMK, FDFT1, ADD1, STARD10, SEC22B, LGALS3, PLS1, BZW2, CHMP2A, PLEK2, PFKL, NAA15, ACSL3, ARF5, DSTN, AHNAK, RHEB, PFKP, VPS51, MARCKSL1, CSE1L, LRPPRC, SPTAN1, NIPSNAP1,
PLLP, DNM2, AKT1, RAB11A, KIF5B, TFRC, CLIC1, G3BP1, SRPK1, SCCPDH, RPN2, STXBP5, AP3S1, ACP1, DIAPH1, SRP72, PTPN9, B3GAT3, IQGAP1, PDS5A, UBE2N, HADHA, G6PD, COPB2, HSDL2,
SEPTIN11, CPT1A, CDH1, ITGB1, IL6R, REPS1, MAPK1, ACSL5, ESYT1, TMEM109, ITGB4, ACBD5, TBC1D4, COPB1, SRP54, ARHGAP8, PGAM1, GNPAT, PHB1, AIP, RAC2, CAPZA1, LBR, CNN2, PPP1CA,
CHMP4B, ECPAS, SPTBN1, EPB41L2, ACTB, SARNP, NIPSNAP2, ADD3, DYNC1H1, CYTH1, ALDH1B1, SEPTIN7, CYTH3, MYO18A, LGALS4, GCN1, CUL3, NSF, SEPTIN9, ARF4, ADAP1, PHLDB1, ARF3, LRRC59, UBC,
RPN1, MYH14, RAN, TMEM33, AP1B1, FNTA, HADHB, SNAPIN, SLC25A24, NUDT4, FAR2, BZW1, LLGL2, KPNB1, ETHE1, AP2B1, CNOT9, HLA-H, ERAP2, CFL1, NACA, RAB6A, POTEE, DUSP23, TLN1,
VTA1, GAPDH, NTPCR, SCP2, LDHA, H3-4, MYO1E, CTNNB1, RANBP1, XPO7, UCK2, SFXN1, EHD4, AGPS, SLC25A1, DYNC1I2, ARL1, ATP1A1, TMOD3, SNX5, SEPTIN2, CAPZB, SAR1A, SLC25A3, TTC39B,
PHGDH, RABL6, CDK1, PKN2, SGPL1, TNFRSF1A, FANCI, NSDHL, EHD1, TPD52, ARCN1, MX1, TMOD2, FASN, KRAS, HLA-B, PIGS, VSNL1, RALB, SQOR, TPM3, ACADVL, HLA-A, HSD17B4, PDZD8,
ZC3H15, SRP9, TRIM28, DYNC1LI2, ITGA6, UBD, DRG1, RALA, PKM, TAGLN2, EPCAM, CTNND1, CYFIP1, CYTH2, COPA, ARHGAP1, MYH9, SSRP1, SLC25A5, ARF6, XPO1, TSPAN8, PTGES2, PITPNB, RRAS,
CD9, CLTC

Link: http://www.ncbi.nlm.nih.gov/gene/51752
